# Sphingosine 1-phosphate (S1P) pathway

Organism: Homo sapiens
Source: Harmonizome dataset PID Pathways
Set type: pathway
Association: protein-pathway associations from curated pathways
Measurement: association by literature curation

Genes (21):
- ABCC1 (ATP binding cassette subfamily C member 1 (ABCC1 blood group))
- GNA11 (G protein subunit alpha 11)
- GNA12 (G protein subunit alpha 12)
- GNA13 (G protein subunit alpha 13)
- GNA14 (G protein subunit alpha 14)
- GNA15 (G protein subunit alpha 15)
- GNAI1 (G protein subunit alpha i1)
- GNAI2 (G protein subunit alpha i2)
- GNAI3 (G protein subunit alpha i3)
- GNAO1 (G protein subunit alpha o1)
- GNAQ (G protein subunit alpha q)
- GNAZ (G protein subunit alpha z)
- S1PR1 (sphingosine-1-phosphate receptor 1)
- S1PR2 (sphingosine-1-phosphate receptor 2)
- S1PR3 (sphingosine-1-phosphate receptor 3)
- S1PR4 (sphingosine-1-phosphate receptor 4)
- S1PR5 (sphingosine-1-phosphate receptor 5)
- SGPL1 (sphingosine-1-phosphate lyase 1)
- SGPP1 (sphingosine-1-phosphate phosphatase 1)
- SPHK1 (sphingosine kinase 1)
- SPHK2 (sphingosine kinase 2)

Link: http://public.ndexbio.org/#/network/eff796f3-6195-11e5-8ac5-06603eb7f303
